Hemiballismus
Homo sapiens, DisGeNET, all sources

UMLS: C0221169
Class: Disease or Syndrome

Score 0.3 or more (6):
CP DRD2 HTR2A OPRM1 PDYN PPP1R1B

Score 0.1 to 0.3 (1):
- PDE10A (phosphodiesterase 10A)

Score below 0.1, mostly text-mined (2):
- LRP2 (LDL receptor related protein 2)
- MCF2L (MCF.2 cell line derived transforming sequence like)
